Set: GOBP_PROTEINOGENIC_AMINO_ACID_BIOSYNTHETIC_PROCESS
Species: Mus musculus
Database: MSigDB 2026.2.Mm, GO biological process
Description: proteinogenic amino acid biosynthetic process
Exact source: GO:0170038

Members (46):
- Agxt (alanine-glyoxylate aminotransferase)
- Agxt2 (alanine-glyoxylate aminotransferase 2)
- Aldh18a1 (aldehyde dehydrogenase 18 family, member A1)
- Asl (argininosuccinate lyase)
- Asns (asparagine synthetase)
- Aspa (aspartoacylase)
- Ass1 (argininosuccinate synthetase 1)
- Atcay (ATCAY kinesin light chain interacting caytaxin)
- Bcat2 (branched chain aminotransferase 2, mitochondrial)
- Bhmt (betaine-homocysteine methyltransferase)
- Bhmt2 (betaine-homocysteine methyltransferase 2)
- Cbs (cystathionine beta-synthase)
- Cln3 (CLN3 lysosomal/endosomal transmembrane protein, battenin)
- Cth (cystathionine gamma lyase)
- Folh1 (folate hydrolase 1)
- Ggt1 (gamma-glutamyltransferase 1)
- Gls (glutaminase)
- Glul (glutamate-ammonia ligase)
- Got1 (glutamic-oxaloacetic transaminase 1, soluble)
- Got1l1 (glutamic-oxaloacetic transaminase 1-like 1)
- Got2 (glutamatic-oxaloacetic transaminase 2, mitochondrial)
- Gpt2 (glutamic pyruvate transaminase (alanine aminotransferase) 2)
- Hao1 (hydroxyacid oxidase 1, liver)
- Mthfd1 (methylenetetrahydrofolate dehydrogenase (NADP+ dependent), methenyltetrahydrofolate cyclohydrolase, formyltetrahydrofolate synthase)
- Mthfr (methylenetetrahydrofolate reductase)
- Mtr (5-methyltetrahydrofolate-homocysteine methyltransferase)
- Mtrr (5-methyltetrahydrofolate-homocysteine methyltransferase reductase)
- Nags (N-acetylglutamate synthase)
- Nit2 (nitrilase family, member 2)
- Noxred1 (NADP+ dependent oxidoreductase domain containing 1)
- Oat (ornithine aminotransferase)
- Otc (ornithine transcarbamylase)
- Pah (phenylalanine hydroxylase)
- Pcbd1 (pterin 4 alpha carbinolamine dehydratase/dimerization cofactor of hepatocyte nuclear factor 1 alpha (TCF1) 1)
- Pcbd2 (pterin 4 alpha carbinolamine dehydratase/dimerization cofactor of hepatocyte nuclear factor 1 alpha (TCF1) 2)
- Phgdh (3-phosphoglycerate dehydrogenase)
- Psat1 (phosphoserine aminotransferase 1)
- Psph (phosphoserine phosphatase)
- Pycr1 (pyrroline-5-carboxylate reductase 1)
- Pycr2 (pyrroline-5-carboxylate reductase family, member 2)
- Pycr3 (pyrroline-5-carboxylate reductase 3)
- Sardh (sarcosine dehydrogenase)
- Sephs1 (selenophosphate synthetase 1)
- Sephs2 (selenophosphate synthetase 2)
- Shmt1 (serine hydroxymethyltransferase 1 (soluble))
- Shmt2 (serine hydroxymethyltransferase 2 (mitochondrial))
